Organism: Danio rerio
Source: Gene Ontology annotations
Aspect: biological process
Evidence codes: IGI genetic interaction; IMP mutant phenotype

Genes annotated directly (3):
- ets1 (ETS proto-oncogene 1, transcription factor): acts upstream of or within, IGI with ZFIN:ZDB-GENO-220714-6 PMID:32628937
- ada2b (adenosine deaminase 2b): acts upstream of or within, IMP PMID:24552284
- stab2 (stabilin 2): acts upstream of or within, IMP PMID:24586357

Further genes annotated to more specific terms (3):
- dlc (deltaC)
- ezh1 (enhancer of zeste 1 polycomb repressive complex 2 subunit)
- smo (smoothened, frizzled class receptor)

GO term: blood vessel endothelial cell differentiation
The process in which a relatively unspecialized cell acquires specialized features of a blood vessel endothelial cell, a thin flattened cell that lines the inside surfaces of blood vessels.
Identifier: GO:0060837
Parent terms: is a endothelial cell differentiation; part of blood vessel development
Child terms with annotated genes: arterial endothelial cell differentiation (3); blood vessel endothelial cell fate commitment (2)
